Organism: Xenopus tropicalis
Source: Alliance of Genome Resources disease annotations
Evidence codes: IEA electronic annotation

Associated genes (1):
- toe1 (target of EGR1, exonuclease): implicated via orthology, IEA based on TOE1 (Hsa)

Disease: pontocerebellar hypoplasia type 7
A pontocerebellar hypoplasia that is characterized by delayed psychomotor development, hypotonia, gonadal abnormalities and respiratory failure, has material basis in autosomal recessive mutation in the TOE1 gene.
Identifier: DOID:0060276
Synonyms: PCH7
Parent terms: is a pontocerebellar hypoplasia
